membrane insertase activity
Sus scrofa, Gene Ontology annotations

Binds transmembrane domain-containing proteins and mediates their integration into a membrane.

Identifier: GO:0032977
Parent terms: is a protein carrier activity
Aspect: molecular function
Evidence codes: IBA biological aspect of ancestor; IEA electronic annotation

Genes annotated directly (6):
- EMC1 (ER membrane protein complex subunit 1): contributes to, IBA
- OXA1L (OXA1L mitochondrial inner membrane protein): enables, IEA; IBA
- EMC4 (ER membrane protein complex subunit 4): contributes to, IEA
- EMC8 (ER membrane protein complex subunit 8): contributes to, IBA
- MTCH1 (mitochondrial carrier 1): enables, IEA
- COX18 (cytochrome c oxidase assembly factor COX18): enables, IEA; IBA

Genes annotated directly: contributes to, IBA; IEA (6):
EMC10, EMC2, EMC3, EMC6, EMC9, MMGT1
